Organism: Homo sapiens
Source: ChEA3 tissue library, skin
Content: genes co-expressed with the factor in samples of this tissue

Co-expressed genes (300):
LAMB4, GRIFIN, TACC2, NOVA2, CLUHP6, TG, PDK4, SPTBN2, CACNA1H, PTK2B, KY, TRIM35, NBEAL2, TXNIP, GULOP, RP3-342P20.2, LRP4, PNPLA7, BEST2, HS3ST4, PER1, CH507-42P11.8, CASZ1, EVPL, HIP1R,
RP11-98L5.5, PHYHIP, COBL, GPRIN2, HSD11B2, ENSAP1, FCGBP, MFSD2A, BICDL1, NOTCH3, CSNK1G2P1, RP11-731D1.3, EPN2, SKOR2, PLA2G4F, RORC, DUSP1, PDZD2, IRX3, CAMSAP3, PPP1R1B, BUB1B-PAK6, PARD3, SP8, SACK1G,
CEBPD, ARHGAP40, H6PD, IL34, RP11-666F17.2, IFFO2, FGFR3, ZBTB7B, FOXO3, AHNAK2, RP11-5A19.5, HS3ST6, VPS13D, RPL7L1P2, TSNARE1, BCL6, IL20RA, TNS4, TGM5, ARHGEF10L, TSC22D3, RP11-43P8.2, ARHGEF4, ATP6V1B1, RAPGEFL1,
CELSR2, MYH14, CYP4A44P, RALGAPA2, RP11-208G20.3, KLF4, DEGS2, ETS2, FAM13A, SNRK, NUMA1, RXRA, TBC1D8, DCST2, FHDC1, FKBP5, LFNG, IRX5, INSR, EPHB6, IL17RE, TPSG1, ITPR3, MYCL, SACK1F,
PPP1R13L, RP11-718M20.5, HECTD4, CEBPA, RP3-340B19.5, PLEKHM1P1, CRY2, CDC42BPG, EPPK1, FHIP1A, GCSAM, RALGDS, RHOB, ATG16L2, EEF2K, FOSL2, HR, BRD1, FOXB2, PKD1P1, RAB40C, KCNK7, PLEKHG5, MED13L, LTB4R2,
SLC46A2, EPHB3, KIF13B, GPR146, KIAA1671, PSAT1P2, KLF9, VSIG8, LONRF1, CH17-296N19.1, LOC440461, TMEM63C, PKD1, NR1D1, RP11-476I15.5, JUNB, PPL, PIK3R1, LAMA5, RP1-267D11.1, ITPRIP, AGFG2, RNF225, VPS51, SYNE2,
JMJD7-PLA2G4B, POU2F3, ACSS1, MYO18A, ATP13A4, TRIM29, TOM1L2, MT1X, SLC37A2, NKPD1, LMNTD2, RP11-958N24.1, OVCH2, DACT2, FAT2, PSAPL1, CALCOCO1, GAREM1, CA12, CTC-344H19.6, CBX7, MROH1, TRPV6, AC007325.2, KDM4B,
TINCR, RPS27P16, RALBP1, FBXL16, AC093162.5, THBD, OR10AB1P, VIPR1, RTN4RL1, DUOX1, EVA1C, AC107083.1, EPHX2, NEO1, LRRC26, ARHGEF5, PTPN3, KCNJ18, AC138647.1, GPRC5C, TFCP2L1, CLDN5, IL36R, DENND4C, IL17RC,
PAK6, PATJ, EXPH5, TRBV29OR9-2, D2HGDH, PPFIA3, ABTB3, WNK2, OVOL2, GGT6, RASAL1, SPRY1, CARD14, SH3RF2, MAP3K6, GATA3, ARHGAP27, SLC12A2, GLTPD2, PKP1, GALNT15, RP11-17E4.1, PARD6G, KMT2D, CHP2,
ASPG, NEBL, NLRP1, WDFY3, WNK1, ATG2A, MYC, DLL1, SESN1, VAV3, BICD2, AQP5, KLF13, TRAPPC12, PLEKHN1, PIK3IP1, PNRC1, PKP3, ZZEF1, HDAC5, COQ8A, ZBTB7C, ATG2B, SCGB1D2, BAIAP2,
INAVA, PLCH2, NEU2, ANO8, PRODH, FLG2, SNX21, DIP2A, SEMA3G, UBN2, ZNF750, SCGB2A2, FOXN3, BMAL1, BNIPL, MMRN2, LMTK2, FLG, SPSB3, PKD1P6, CIMIP7, GPR157, FBXL8, TSKU, TRIM7,
AC004022.7, MACF1, MAOA, C3orf52, RP11-548K12.8, TOP6BL, ASAP3, PDSS1P1, IMPA2, ANO9, NUTM2B, TTC22, RP11-287D1.3, SYTL1, SVIL, DOP1A, ANK3, GRHL3, RDH13, GTF3C1, RAPGEF5, ACACB, PIK3C2G, OBSCN, RP11-1212A22.1

Transcription factor: ZBTB16 (zinc finger and BTB domain containing 16)
